Structure: P2.aaa
Species: Caenorhabditis elegans
Database: Alliance of Genome Resources curated wild-type expression
Description: post-embryonic cell of pedigree P2.aaa
Identifier: WBbt:0007237
Parent terms: is a post-embryonic cell

Genes expressed here (1):
- pag-3 (Zinc finger protein GFI1 homolog pag-3): (Nematoda Life Stage, in situ reporter) PMID:9169852; (Nematoda Life Stage, immunohistochemistry) PMID:11923211
